APOBEC3B (apolipoprotein B mRNA editing enzyme catalytic subunit 3B) (part 1 of 2)
Homo sapiens, GTRD 20.06

Method: at least one ChIP-seq meta-cluster of the factor in the promoter, -1000 to +100 bp from the transcription start site

Bound genes (5912):
AACS, AAMP, ABAT, ABCA3, ABCB4, ABCB6, ABCC1, ABCC10, ABCC11, ABCC3, ABCD1, ABCD3, ABCD4, ABCE1, ABCG4, ABHD10, ABHD11, ABHD12, ABHD13, ABHD17C, ABHD2, ABHD5, ABITRAM, ABL1, ABLIM2,
ABR, ABTB1, ABTB2, AC000035.1, AC002310.2, AC002470.1, AC002480.4, AC004241.4, AC004803.1, AC004825.2, AC004895.1, AC005013.1, AC005154.4, AC005225.2, AC005324.5, AC005342.1, AC005523.1, AC005606.2, AC005696.1, AC005703.1, AC005746.2, AC005779.2, AC006262.3, AC007493.2, AC007638.1,
AC007656.2, AC007686.3, AC007849.1, AC007881.3, AC008406.3, AC008438.2, AC008543.5, AC008735.1, AC008738.5, AC008760.2, AC008897.2, AC008966.2, AC009088.3, AC009093.6, AC009102.2, AC009118.1, AC009159.1, AC009309.1, AC009403.2, AC009495.3, AC009522.1, AC009961.1, AC010198.1, AC010223.1, AC010280.1,
AC010336.1, AC010504.1, AC010654.1, AC010973.2, AC011461.1, AC011468.5, AC011509.2, AC011815.1, AC012307.1, AC012313.7, AC012313.9, AC012317.1, AC012442.2, AC012557.1, AC013356.2, AC013731.1, AC015813.4, AC015912.1, AC015912.3, AC015936.2, AC016027.1, AC016257.1, AC016405.2, AC016773.1, AC018521.2,
AC019131.1, AC019254.1, AC019257.2, AC020891.3, AC020978.4, AC021549.1, AC022007.1, AC022087.1, AC022098.2, AC022098.4, AC022364.1, AC023194.3, AC023509.3, AC023790.2, AC024267.6, AC024560.1, AC024681.2, AC025259.1, AC025262.1, AC025280.1, AC025283.2, AC025580.3, AC026124.2, AC026191.1, AC026202.3,
AC026458.2, AC026691.1, AC027277.2, AC027290.1, AC027682.6, AC027801.1, AC034102.6, AC040914.1, AC040934.1, AC048383.1, AC053503.5, AC055811.3, AC063962.1, AC067750.1, AC067930.3, AC067969.2, AC068189.1, AC068389.2, AC068418.1, AC068790.6, AC068987.2, AC069148.1, AC073046.1, AC074032.1, AC078802.1,
AC078846.1, AC078929.1, AC079174.1, AC079305.3, AC083880.1, AC084018.1, AC084018.2, AC084082.1, AC087289.2, AC087521.3, AC087749.2, AC090206.1, AC090589.2, AC090844.2, AC090912.1, AC092142.2, AC092567.1, AC092653.1, AC092720.1, AC092807.1, AC093249.2, AC093512.1, AC093732.2, AC095057.2, AC096920.1,
AC096996.2, AC098850.2, AC099508.1, AC099524.1, AC100835.1, AC103952.1, AC104472.1, AC104662.2, AC105137.2, AC105219.2, AC105429.1, AC106795.3, AC106886.3, AC107884.2, AC108002.1, AC108136.1, AC108673.2, AC110285.5, AC110285.6, AC110769.2, AC112220.2, AC112236.2, AC116351.2, AC119427.1, AC121333.1,
AC121757.1, AC121761.2, AC123595.2, AC124067.4, AC124944.1, AC126175.2, AC126696.1, AC127002.2, AC127496.5, AC128687.2, AC134312.1, AC134312.4, AC135050.5, AC135166.1, AC135178.4, AC137590.2, AC138512.1, AC139149.1, AC139491.3, AC144450.1, AC211433.2, AC242988.1, AC244517.11, AC245014.1, AC246785.3,
AC246787.2, AC254629.1, ACACA, ACACB, ACAD10, ACAD8, ACADL, ACADM, ACADS, ACADVL, ACAN, ACBD7, ACD, ACE, ACER1, ACIN1, ACKR2, ACO1, ACO2, ACOT13, ACOX1, ACP1, ACP2, ACSL3, ACSS2,
ACTB, ACTG1, ACTG1P19, ACTN1, ACTN3, ACTR3, ACTR3C, ACTR8, ACVR1, ACVR1B, ACVR1C, ACYP1, ACYP2, ADAM15, ADAMTS17, ADAMTS3, ADAMTS7, ADAMTS9, ADAMTS9-AS1, ADAMTSL4, ADAMTSL5, ADAP1, ADARB1, ADAT3, ADCK1,
ADCK2, ADCK5, ADCY1, ADCY4, ADCY5, ADGB, ADGB-DT, ADGRB3, ADGRD1, ADGRG1, ADGRL1-AS1, ADGRV1, ADI1, ADIRF, ADNP, ADPRH, ADPRS, AEBP2, AF064860.2, AF111167.1, AF111169.2, AF129408.1, AFAP1, AFF1, AFG3L1P,
AFTPH, AGAP2, AGAP3, AGBL5, AGK, AGK-DT, AGL, AGPAT1, AGPAT2, AGPAT3, AGPS, AGPS-DT, AGXT, AHCYL1, AHCYL2, AHI1, AHI1-DT, AHNAK, AHRR, AHSA2P, AIDA, AIF1L, AIMP2, AJ009632.2, AJUBA,
AK2, AK4, AK7, AKAP1, AKAP1-DT, AKAP11, AKAP13, AKAP2, AKAP5, AKNAD1, AKR1A1, AKR7A2, AKT1, AKT2, AL008718.2, AL020996.1, AL022313.2, AL023693.1, AL023881.1, AL031665.2, AL033528.2, AL034548.1, AL035420.3, AL049594.1, AL049780.2,
AL049836.2, AL049840.4, AL049870.3, AL118522.1, AL121578.3, AL121612.1, AL121761.1, AL121790.2, AL121829.2, AL121929.1, AL121987.1, AL132712.1, AL133297.1, AL133346.1, AL135818.2, AL136301.1, AL136376.1, AL137027.1, AL138760.1, AL138762.1, AL138831.1, AL138966.2, AL139288.1, AL139317.3, AL139412.1,
AL157414.1, AL157904.1, AL158152.2, AL158847.1, AL160411.1, AL161772.1, AL161785.2, AL161785.3, AL161937.1, AL162231.2, AL162724.1, AL353803.2, AL353803.4, AL353803.5, AL354813.1, AL355075.4, AL355490.2, AL356310.1, AL356488.2, AL357033.1, AL357314.1, AL358613.2, AL359182.1, AL359258.2, AL359710.1,
AL360268.2, AL365181.4, AL365295.1, AL450992.1, AL512274.1, AL583722.2, AL589765.4, AL590666.3, AL590787.1, AL592114.3, AL592146.1, AL592295.4, AL627171.1, AL645608.8, AL645939.4, AL662797.1, AL691403.2, AL691482.3, AL732314.6, AL807752.3, ALAD, ALDH18A1, ALDH1A3, ALDH1B1, ALDH3B1,
ALDH3B2, ALDH4A1, ALDH5A1, ALDH9A1, ALDOA, ALDOC, ALG1, ALG10B, ALG11, ALG12, ALG1L9P, ALG5, ALK, ALKBH1, ALKBH2, ALKBH3-AS1, ALKBH4, ALOX15, ALOXE3, ALS2, AMACR, AMMECR1, AMN1, AMN1-AS1, AMOTL2,
AMPD1, AMPD2, AMT, AMZ1, ANAPC10, ANAPC13, ANAPC16, ANAPC2, ANAPC4, ANAPC5, ANG, ANGPTL6, ANKDD1A, ANKFY1, ANKH, ANKIB1, ANKLE2, ANKRD1, ANKRD11, ANKRD11-AS2, ANKRD12, ANKRD13A, ANKRD13D, ANKRD16, ANKRD19P,
ANKRD2, ANKRD27, ANKRD33, ANKRD33B, ANKRD33BP1, ANKRD34B, ANKRD35, ANKRD40, ANKRD42, ANKRD42-DT, ANKRD54, ANKRD6, ANKS6, ANO1, ANO10, ANP32E, ANXA3, ANXA6, ANXA9, AOPEP, AP000424.2, AP000640.1, AP001062.2, AP001160.3, AP001269.4,
AP001412.1, AP001610.3, AP002770.1, AP002815.1, AP003117.2, AP003419.2, AP005120.1, AP005271.1, AP006287.2, AP006621.4, AP2A2, AP2M1, AP3B2, AP3S2, AP4B1, AP4E1, AP4M1, AP4S1, AP5B1, AP5Z1, APBA3, APBB3, APC2, APCDD1L, APCDD1L-DT,
APEX1, APH1B, APLP1, APOM, APOO, APP, APRT, AREG, AREL1, ARFGAP1, ARFGEF3, ARFIP1, ARG2, ARHGAP1, ARHGAP10, ARHGAP19, ARHGAP23, ARHGAP24, ARHGAP29-AS1, ARHGAP39, ARHGAP4, ARHGAP44, ARHGAP45, ARHGAP5, ARHGDIA,
ARHGEF1, ARHGEF11, ARHGEF16, ARHGEF18, ARHGEF19, ARHGEF2, ARHGEF2-AS2, ARHGEF25, ARHGEF37, ARHGEF39, ARHGEF7, ARID2, ARID3C, ARID4A, ARID5B, ARIH1, ARL1, ARL10, ARL13B, ARL14EP, ARL14EPP1, ARL16, ARL6IP4, ARL8B, ARMC2,
ARMC3, ARMC6, ARMC7, ARMH4, ARNT2, ARNT2-DT, ARPC1B, ARPC4, ARPC4-TTLL3, ARPC5, ARPC5L, ARPP19, ARRDC1, ARRDC2, ART4, ASAP2, ASB1, ASB13, ASB2, ASB6, ASCC1, ASCC2, ASCL2, ASIC1, ASNS,
ASPG, ASPH, ASPHD1, ASPNAT, ASPSCR1, ASS1P2, ASTL, ASTN1, ASTN2, ATAD2, ATE1, ATF1, ATF7, ATF7-NPFF, ATG10, ATG14, ATG16L2, ATG3, ATG4D, ATG5, ATG9B, ATOSA, ATP11A, ATP13A1, ATP13A3,
ATP1A1, ATP1A4, ATP2A2, ATP2B1, ATP2B1-AS1, ATP2C2, ATP5PB, ATP6AP1, ATP6AP1-DT, ATP6V0A4, ATP6V0C, ATP6V0D1-DT, ATP6V0D2, ATP6V0E2, ATP6V1A, ATP6V1B1-AS1, ATP6V1C2, ATP6V1G1P5, ATP6V1G2, ATP6V1H, ATP7B, ATP8B4, ATPAF1, ATPSCKMT, ATR,
ATRAID, ATXN2, ATXN2-AS, ATXN7, ATXN7L3, AURKA, AVPR1A, AVPR1B-DT, AZI2, AZIN1, B2M, B3GALNT1, B3GALT9, B3GNT4, B4GALNT1, B4GALNT2, B4GALT4, B4GALT5, B4GALT7, B4GAT1, B4GAT1-DT, BACE2, BAD, BAG6, BAIAP2L1,
BALR6, BANP, BASP1-AS1, BATF, BATF3, BAZ1A, BBLN, BBOF1, BBS2, BBS9, BCAM, BCAP31, BCAR1, BCAR3, BCAS1, BCAS2, BCAS3, BCAS4, BCAT2, BCL2L12, BCL2L2, BCL2L2-PABPN1, BCL3, BCL7A, BCL7B,
BCL7C, BCL9, BCL9L, BCR, BCS1L, BDH1, BDKRB1, BFAR, BFSP1, BFSP2, BFSP2-AS1, BHLHA15, BHLHE40, BHLHE40-AS1, BICD2, BICDL1, BICDL2, BIN1, BIRC3, BIRC7, BLOC1S3, BLTP3B-DT, BLVRB, BMP1, BMP4,
BMP7, BMPER, BMPR1A, BMPR1B, BMS1P4, BMS1P4-AGAP5, BNC1, BOD1, BOP1, BORCS5, BPIFB1, BRAF, BRAP, BRAT1, BRD2, BRD3OS, BRD7, BRD9, BRI3, BRINP3, BRINP3-DT, BRIP1, BRME1, BROX, BRPF1,
BRPF3, BRWD1, BSCL2, BSG, BTBD1, BTF3L4, BTG1, BTNL12P, BUD13, BUD13-DT, BUD23, BZW1, BZW1-AS1, C10orf88B, C10orf95-AS1, C11orf68, C11orf71, C11orf98, C12orf43, C12orf76, C14orf132, C16orf86, C16orf89, C16orf95, C16orf95-DT,
C17orf100, C17orf58, C19orf33, C19orf67, C19orf73, C1GALT1C1, C1GALT1C1L, C1orf162, C1orf21, C1orf21-DT, C1orf216, C1orf220, C1orf35, C1orf56, C1QTNF6, C21orf58, C2CD2, C2CD3, C2orf15, C2orf42, C2orf68, C3orf38, C3orf52, C3orf85, C4orf33,
C4orf36, C5AR2, C5orf15, C5orf58, C6orf132, C8orf33, C8orf34-AS1, C8orf76, C9orf152, C9orf43, CA11, CA12, CA14, CAAP1, CAB39, CAB39L, CABP2, CACFD1, CACNA1H, CACNB2, CACNB3, CACNG5, CACTIN-AS1, CADM2, CADPS,
CALB1, CALCA, CALD1, CALML6, CALR, CALU, CAMK1, CAMK2D, CAMK2N1, CAMK4, CAMKK2, CAND1, CANT1, CANX, CAPG, CAPN1, CAPN1-AS1, CAPN12, CAPN2, CAPN8, CAPRIN2, CAPS2, CARD19, CARMIL1, CARMIL2,
CARMIL3, CARS2, CASC11, CASP7, CAST, CASTOR3P, CATSPER1, CATSPERQ, CBL, CBLL1, CBLL1-AS1, CBY1, CC2D1A, CCDC107, CCDC117, CCDC125, CCDC127, CCDC136, CCDC137, CCDC138, CCDC144A, CCDC157, CCDC159, CCDC162P, CCDC169,
CCDC169-SOHLH2, CCDC172, CCDC174, CCDC40, CCDC43, CCDC47, CCDC59, CCDC62, CCDC68, CCDC74B, CCDC88B, CCDC88C, CCDC88C-DT, CCDC91, CCDC92, CCM2L, CCN5, CCNA1, CCNB2, CCND1, CCND2, CCND3, CCNJL, CCNP, CCNQ,
CCNY, CCNYL1, CCNYL7, CCT5, CCT8, CCZ1B, CD109, CD151, CD22, CD24, CD276, CD55, CD59, CD63, CD81, CD9, CD99L2, CDC14B, CDC23, CDC25B, CDC25C, CDC34, CDC37, CDC42, CDC42BPA,
CDC42BPB, CDC42EP1, CDC42SE1, CDC73, CDCA2, CDCA4, CDCA7L, CDCP1, CDH23, CDH24, CDH26, CDH3-AS1, CDHR2, CDK10, CDK17, CDK2, CDK20, CDK2AP1, CDK2AP2, CDK5, CDK5RAP1, CDK5RAP2, CDK5RAP3, CDK7, CDK9,
CDKL3, CDKN2AIP, CDR2, CDR2-DT, CDRT15P3, CDS1, CDT1, CDYL2, CEACAM16-AS1, CEACAM7, CEBPB, CEBPG, CEBPZ, CELSR1, CEMIP, CEMIP2, CEMP1, CENPBD1P, CENPC, CENPH, CENPK, CENPP, CENPT, CENPV, CENPW,
CENPX, CEP112, CEP131, CEP135, CEP15, CEP170B, CEP350, CEP57L1, CEP63, CEP70, CEP85, CEP89, CEP95, CEPT1, CERK, CERS5, CERS6, CETN3, CETN3-AS1, CFAP100, CFAP119, CFAP144, CFAP206, CFAP221, CFAP251,
CFAP410, CFAP418, CFAP418-AS1, CFAP46, CFAP52, CFAP61, CFAP65-AS1, CFAP90, CFAP97, CFAP97D2, CFL1, CFLAR, CFTR, CGAS, CGB7, CGGBP1, CGN, CGREF1, CGRRF1, CHAF1B, CHCHD4, CHCT1, CHD1L, CHD6, CHD9,
CHDH, CHEK2, CHILL1, CHKA, CHLSN, CHMP1A, CHMP4A, CHPF, CHPT1, CHRAC1, CHRM1-AS1, CHRNA5, CHRNA6, CHROMR, CHST12, CHST15, CHST9, CHSY1, CHTF18, CHURC1, CHURC1-FNTB, CIB1, CIB2, CIBAR1, CIBAR1-DT,
CIDEB, CIDECP1, CIMAP1C, CIMAP3, CIMIP1, CIPC, CIRBP, CIT, CIZ1, CKAP4, CKAP5, CKB, CKS1B, CLASP2, CLBA1, CLCC1, CLCN3, CLCN4, CLCN6, CLCN7, CLDN16, CLDN18, CLDN23, CLDN6, CLEC16A,
CLEC4OP, CLGN, CLIC3, CLINT1, CLIP2, CLIP4, CLK3, CLK4, CLN3, CLN5, CLN6, CLN8, CLN8-AS1, CLNK, CLNS1A, CLPP, CLPTM1, CLPTM1L, CLTA, CLTCL1, CLUH, CLUL1, CMBL, CMC1, CMC2,
CMIP, CMPK2, CMTR1, CMYA5, CNBD2, CNGA1, CNGB1, CNNM4, CNOT1, CNOT4, CNOT6, CNOT9, CNPPD1, CNTLN, COA7, COG3, COG8, COL19A1, COL21A1, COL4A2, COL6A2, COL9A3, COMMD10, COMMD2, COMMD5,
COMMD9, COMTD1, COPB2-DT, COPG1, COPS3, COPS4, COPS6, COPS7A, COPS7B, COQ10B, COQ2, COQ4, COQ5, COQ6, COQ8A, CORO1A, CORO1C, CORO2A, CORO7, CORO7-PAM16, COTL1, COX14, COX17, COX19, COX4I1,
COX5A, COX5B, COX5BP8, COX6C, COX8C, CPA1, CPA5, CPAMD8, CPAP, CPEB2, CPEB2-DT, CPEB3, CPLX2, CPNE1, CPNE7, CPNE8, CPPED1, CPQ, CPSF3, CPSF4, CPSF6, CPSF7, CPT2, CR2, CRABP2,
CRACDL, CRACR2A, CRACR2B, CRBN, CREB3L2-AS1, CREBBP, CREBRF, CREG2, CRIM1, CRIP2, CRISP2, CRISPLD2, CRKL, CRLS1, CRNKL1, CROCCP2, CRPPA, CRTC1, CRTC2, CRTC3, CRYBG2, CSAD, CSDE1, CSE1L-DT, CSH2,
CSK, CSNK1D, CSNK1G1, CSRP1, CSRP2, CSTB, CSTF1, CSTF3, CSTF3-DT, CT62, CT69, CT75, CTDP1, CTDSP2, CTDSPL, CTDSPL2, CTNNA1, CTNNA1-AS1, CTNNAL1, CTNND2, CTNS, CTR9, CTRB1, CTRB2, CTSA,
CTSB, CTSF, CTSH, CTSO, CTSZ, CTTN, CTTNBP2NL, CTU2, CUEDC1, CUL1, CUL2, CUL3, CUL9, CUX1, CWC22, CYB561, CYB561D1, CYB5B, CYB5D2, CYB5R1, CYBA, CYC1, CYP19A1, CYP1A1, CYP1B1,
CYP1B1-AS1, CYP24A1, CYP2R1, CYP39A1, CYP46A1, CYP4B1, CYP4F22, CYP4V2, CYP51A1, CYP51A1-AS1, CYREN, CYRIB, CYTH1, CYTH3, CYTH4, DAAM1, DAAM2, DAP, DAP-DT, DAP3, DAPK1, DAPK2, DAPK3, DAXX, DAZAP2,
DBF4, DBN1, DBNDD1, DBP, DCAF10, DCAF11, DCAF13, DCAF17, DCAF4, DCAF6, DCAF7, DCAF8, DCBLD1, DCLRE1B, DCP1B, DCUN1D4, DCXR, DDAH2, DDB1, DDB2, DDHD1, DDHD1-DT, DDX18, DDX19B, DDX20,
DDX21, DDX42, DDX47, DDX5, DDX51, DDX59, DDX6, DEAF1, DECR2, DEDD2, DEGS1, DENND2B, DENND2C, DENND2D, DENND3, DENND3-AS1, DENND4B, DENND6A, DENND6A-DT, DENR, DEPDC7, DERA, DERL1, DESI2, DET1,
DFFA, DGAT2, DGCR8, DGKA, DGKE, DGKI, DGKQ, DHCR7, DHFR2, DHODH, DHRS11, DHRS12, DHRS4, DHRS4-AS1, DHRS7B, DHX32, DHX37, DICER1, DICER1-AS1, DIDO1, DIP2A, DIP2C, DIPK1B, DIPK2A, DIRAS2,
DIS3L2, DKC1, DKFZP434A062, DKK3, DKKL1, DLC1, DLD, DLEU2, DLG3, DLG4, DLG5, DLGAP4-AS1, DLST, DLX1, DLX4, DMAC2L, DMRT2, DMXL1, DMXL2, DNAAF10, DNAAF4, DNAAF4-CCPG1, DNAAF5, DNAH11, DNAH14,
DNAI1, DNAI4, DNAJA4-DT, DNAJB1, DNAJB11, DNAJB12, DNAJB2, DNAJB6, DNAJB8-AS1, DNAJC10, DNAJC14, DNAJC17, DNAJC25, DNAJC25-GNG10, DNAJC27, DNAJC27-AS1, DNAJC5B, DNAJC9-AS1, DNASE1, DNM1, DNMT1, DNMT3A, DNPEP, DOC2A, DOCK4,
DOCK6, DOCK9, DOK7, DONSON, DOP1B, DPF1, DPH3, DPH7, DPM1, DPM2, DPP9, DPY19L1, DPY19L4, DPYS, DRAM2, DRAP1, DRC10, DRC4, DRD1, DRG1, DSC2, DSCAM, DSCAM-AS1, DSG2, DSN1,
DSP, DSP-AS1, DST, DTNA, DTNB, DTWD1, DUBR, DUS1L, DUS2, DUSP11, DUSP12, DUSP13B, DUSP15, DUSP16, DUSP23, DUSP5, DUSP8, DUSP9, DXO, DYNC1H1, DYNC1I2, DYNC2I1, DYNC2I2, DYNLL2-DT, DYNLT2B,
DYNLT3, DYRK2, DYRK4, DYSF, E2F4, E2F8, E4F1, EAPP, EARS2, EBAG9, EBF4, EBLN3P, ECH1, ECPAS, ECSIT, EDARADD, EDC4, EDF1, EDN3, EEF1AKMT2, EEF1AKMT3, EEF1D, EEF2, EEF2KMT, EEFSEC,
EEPD1, EFCAB10, EFCAB11, EFCAB12, EFCAB6, EFCAB6-DT, EFEMP1, EFEMP2, EFHB, EFHD1, EFHD2, EFNA3, EFR3B, EGFL8, EGLN1, EGR1, EHBP1L1, EHD1, EHD2, EHD4, EHF, EI24, EIF1B, EIF2AK1, EIF2AK2,
EIF2AK3, EIF2AK3-DT, EIF2AK4, EIF2B1, EIF2B2, EIF2B4, EIF3B, EIF3H, EIF4A3, EIF4E2, EIF4EBP2, EIF4ENIF1, EIF4G1, EIF5, EIPR1, ELAPOR1, ELF3, ELF4, ELFN1, ELMO3, ELMOD2, ELOA-AS1, ELOF1, ELOVL2, ELOVL2-AS1,
ELP1, EMC2, EMC3, EMC6, EMC8, EML1, EML2, EML3, EML4, EML5, EMP2, ENKD1, ENO1, ENO3, ENOSF1, ENPP7P4, ENSG00000004866, ENSG00000063587, ENSG00000105793, ENSG00000111850, ENSG00000120709, ENSG00000124593, ENSG00000125695, ENSG00000133961, ENSG00000140650,
ENSG00000141028, ENSG00000141979, ENSG00000145391, ENSG00000145979, ENSG00000151327, ENSG00000152926, ENSG00000158169, ENSG00000159239, ENSG00000163156, ENSG00000166848, ENSG00000168746, ENSG00000169084, ENSG00000169093, ENSG00000170919, ENSG00000176007, ENSG00000176659, ENSG00000176700, ENSG00000177173, ENSG00000178636, ENSG00000178882, ENSG00000179141, ENSG00000180867, ENSG00000181135, ENSG00000184220, ENSG00000185168,
ENSG00000186184, ENSG00000186301, ENSG00000188002, ENSG00000196295, ENSG00000197099, ENSG00000197182, ENSG00000197536, ENSG00000197912, ENSG00000197943, ENSG00000198106, ENSG00000198948, ENSG00000199480, ENSG00000200084, ENSG00000201715, ENSG00000202360, ENSG00000203441, ENSG00000203706, ENSG00000204055, ENSG00000204060, ENSG00000204670, ENSG00000205622, ENSG00000206417, ENSG00000206828, ENSG00000213204, ENSG00000213228,
ENSG00000213453, ENSG00000214077, ENSG00000214204, ENSG00000214289, ENSG00000214900, ENSG00000215006, ENSG00000215023, ENSG00000215154, ENSG00000215156, ENSG00000215158, ENSG00000215447, ENSG00000215464, ENSG00000215571, ENSG00000215838, ENSG00000215881, ENSG00000216775, ENSG00000217801, ENSG00000219993, ENSG00000220483, ENSG00000221961, ENSG00000223478, ENSG00000223768, ENSG00000223825, ENSG00000223828, ENSG00000223935,
ENSG00000224337, ENSG00000224441, ENSG00000224467, ENSG00000224614, ENSG00000224896, ENSG00000224897, ENSG00000225442, ENSG00000225511, ENSG00000225585, ENSG00000225762, ENSG00000225813, ENSG00000225871, ENSG00000226041, ENSG00000226183, ENSG00000226188, ENSG00000226229, ENSG00000226330, ENSG00000226386, ENSG00000226435, ENSG00000226644, ENSG00000226659, ENSG00000226747, ENSG00000226825, ENSG00000226864, ENSG00000226942,
ENSG00000226944, ENSG00000226965, ENSG00000227036, ENSG00000227110, ENSG00000227141, ENSG00000227203, ENSG00000227398, ENSG00000227438, ENSG00000227482, ENSG00000227513, ENSG00000227589, ENSG00000227702, ENSG00000227799, ENSG00000228015, ENSG00000228098, ENSG00000228144, ENSG00000228174, ENSG00000228236, ENSG00000228242, ENSG00000228247, ENSG00000228265, ENSG00000228274, ENSG00000228323, ENSG00000228340, ENSG00000228393,
ENSG00000228432, ENSG00000228450, ENSG00000228485, ENSG00000228791, ENSG00000228801, ENSG00000228903, ENSG00000228917, ENSG00000228918, ENSG00000229473, ENSG00000229582, ENSG00000229836, ENSG00000230005, ENSG00000230022, ENSG00000230157, ENSG00000230185, ENSG00000230428, ENSG00000230530, ENSG00000230710, ENSG00000230834, ENSG00000230866, ENSG00000231170, ENSG00000231188, ENSG00000231304, ENSG00000231468, ENSG00000231480,
ENSG00000231856, ENSG00000232185, ENSG00000232187, ENSG00000232212, ENSG00000232238, ENSG00000232259, ENSG00000232480, ENSG00000232493, ENSG00000232599, ENSG00000233058, ENSG00000233124, ENSG00000233396, ENSG00000233871, ENSG00000233937, ENSG00000233974, ENSG00000234261, ENSG00000234678, ENSG00000234685, ENSG00000234695, ENSG00000235042, ENSG00000235151, ENSG00000235280, ENSG00000235303, ENSG00000235319, ENSG00000236107,
ENSG00000236153, ENSG00000236333, ENSG00000236347, ENSG00000236352, ENSG00000236519, ENSG00000236591, ENSG00000236713, ENSG00000236751, ENSG00000236818, ENSG00000237004, ENSG00000237360, ENSG00000237456, ENSG00000237580, ENSG00000237879, ENSG00000237947, ENSG00000237980, ENSG00000238045, ENSG00000238123, ENSG00000238141, ENSG00000238290, ENSG00000239445, ENSG00000239556, ENSG00000239569, ENSG00000239809, ENSG00000239881,
ENSG00000239911, ENSG00000239926, ENSG00000239969, ENSG00000240216, ENSG00000240359, ENSG00000240875, ENSG00000241228, ENSG00000241622, ENSG00000241721, ENSG00000241990, ENSG00000242073, ENSG00000242136, ENSG00000242147, ENSG00000242242, ENSG00000242337, ENSG00000242358, ENSG00000242411, ENSG00000242759, ENSG00000242849, ENSG00000243022, ENSG00000243225, ENSG00000243501, ENSG00000244036, ENSG00000244300, ENSG00000244541,
ENSG00000244560, ENSG00000244879, ENSG00000245526, ENSG00000245904, ENSG00000246877, ENSG00000246889, ENSG00000247324, ENSG00000248092, ENSG00000248275, ENSG00000248861, ENSG00000248903, ENSG00000249085, ENSG00000249240, ENSG00000249494, ENSG00000249590, ENSG00000249673, ENSG00000249744, ENSG00000250039, ENSG00000250115, ENSG00000250222, ENSG00000250247, ENSG00000250362, ENSG00000250519, ENSG00000250576, ENSG00000250634,
ENSG00000250666, ENSG00000250692, ENSG00000250860, ENSG00000250962, ENSG00000251015, ENSG00000251405, ENSG00000251455, ENSG00000253125, ENSG00000253258, ENSG00000253320, ENSG00000253364, ENSG00000253390, ENSG00000253395, ENSG00000253410, ENSG00000253455, ENSG00000253553, ENSG00000253603, ENSG00000253618, ENSG00000253633, ENSG00000253702, ENSG00000253720, ENSG00000253823, ENSG00000253852, ENSG00000253912, ENSG00000253917,
ENSG00000253959, ENSG00000254140, ENSG00000254233, ENSG00000254275, ENSG00000254286, ENSG00000254348, ENSG00000254388, ENSG00000254678, ENSG00000254727, ENSG00000254733, ENSG00000254779, ENSG00000254860, ENSG00000254929, ENSG00000255198, ENSG00000255236, ENSG00000255254, ENSG00000255427, ENSG00000255432, ENSG00000255513, ENSG00000255606, ENSG00000255642, ENSG00000255663, ENSG00000255669, ENSG00000255872, ENSG00000255966,
ENSG00000256007, ENSG00000256044, ENSG00000256083, ENSG00000256176, ENSG00000256221, ENSG00000256248, ENSG00000256276, ENSG00000256372, ENSG00000256377, ENSG00000256591, ENSG00000256615, ENSG00000256632, ENSG00000256646, ENSG00000256861, ENSG00000256982, ENSG00000257155, ENSG00000257252, ENSG00000257512, ENSG00000257921, ENSG00000257954, ENSG00000258101, ENSG00000258186, ENSG00000258253, ENSG00000258290, ENSG00000258539,
ENSG00000258655, ENSG00000258924, ENSG00000258934, ENSG00000259023, ENSG00000259053, ENSG00000259060, ENSG00000259066, ENSG00000259086, ENSG00000259115, ENSG00000259164, ENSG00000259251, ENSG00000259275, ENSG00000259319, ENSG00000259347, ENSG00000259354, ENSG00000259370, ENSG00000259404, ENSG00000259424, ENSG00000259441, ENSG00000259489, ENSG00000259577, ENSG00000259595, ENSG00000259609, ENSG00000259685, ENSG00000259687,
ENSG00000259784, ENSG00000259843, ENSG00000260093, ENSG00000260101, ENSG00000260156, ENSG00000260173, ENSG00000260249, ENSG00000260357, ENSG00000260443, ENSG00000260537, ENSG00000260565, ENSG00000260664, ENSG00000260678, ENSG00000260729, ENSG00000260735, ENSG00000260774, ENSG00000260910, ENSG00000260927, ENSG00000261080, ENSG00000261220, ENSG00000261226, ENSG00000261420, ENSG00000261423, ENSG00000261611, ENSG00000261832,
ENSG00000261886, ENSG00000262583, ENSG00000262633, ENSG00000262879, ENSG00000262962, ENSG00000263096, ENSG00000263312, ENSG00000263370, ENSG00000264148, ENSG00000264187, ENSG00000264443, ENSG00000264545, ENSG00000264668, ENSG00000264860, ENSG00000265028, ENSG00000265257, ENSG00000265342, ENSG00000265758, ENSG00000265888, ENSG00000266155, ENSG00000266302, ENSG00000266473, ENSG00000266527, ENSG00000266537, ENSG00000266575,
ENSG00000266865, ENSG00000266904, ENSG00000266969, ENSG00000267188, ENSG00000267280, ENSG00000267340, ENSG00000267416, ENSG00000267561, ENSG00000267676, ENSG00000267767, ENSG00000267799, ENSG00000267852, ENSG00000267858, ENSG00000268790, ENSG00000268858, ENSG00000268870, ENSG00000269303, ENSG00000269516, ENSG00000269533, ENSG00000269811, ENSG00000270136, ENSG00000270177, ENSG00000270344, ENSG00000270593, ENSG00000270876,
ENSG00000270982, ENSG00000271064, ENSG00000271099, ENSG00000271200, ENSG00000271335, ENSG00000271380, ENSG00000271576, ENSG00000271587, ENSG00000271874, ENSG00000271938, ENSG00000272057, ENSG00000272145, ENSG00000272162, ENSG00000272172, ENSG00000272269, ENSG00000272273, ENSG00000272410, ENSG00000272459, ENSG00000272502, ENSG00000272524, ENSG00000272525, ENSG00000272562, ENSG00000272662, ENSG00000272734, ENSG00000272741,
ENSG00000272752, ENSG00000272853, ENSG00000272921, ENSG00000272967, ENSG00000273084, ENSG00000273129, ENSG00000273137, ENSG00000273154, ENSG00000273189, ENSG00000273249, ENSG00000273341, ENSG00000273472, ENSG00000273654, ENSG00000273674, ENSG00000273720, ENSG00000274245, ENSG00000274259, ENSG00000274647, ENSG00000274922, ENSG00000275198, ENSG00000275294, ENSG00000275437, ENSG00000275630, ENSG00000275645, ENSG00000275944,
ENSG00000275945, ENSG00000276087, ENSG00000276538, ENSG00000276576, ENSG00000276722, ENSG00000276763, ENSG00000276859, ENSG00000278013, ENSG00000278077, ENSG00000278144, ENSG00000278234, ENSG00000278922, ENSG00000278952, ENSG00000279023, ENSG00000279069, ENSG00000279114, ENSG00000279121, ENSG00000279122, ENSG00000279123, ENSG00000279140, ENSG00000279255, ENSG00000279257, ENSG00000279259, ENSG00000279277, ENSG00000279283,
ENSG00000279362, ENSG00000279369, ENSG00000279372, ENSG00000279393, ENSG00000279423, ENSG00000279444, ENSG00000279459, ENSG00000279487, ENSG00000279491, ENSG00000279539, ENSG00000279613, ENSG00000279744, ENSG00000279827, ENSG00000279879, ENSG00000279886, ENSG00000279901, ENSG00000279906, ENSG00000279971, ENSG00000279986, ENSG00000280028, ENSG00000280040, ENSG00000280138, ENSG00000280152, ENSG00000280163, ENSG00000280168,
ENSG00000280186, ENSG00000280311, ENSG00000280331, ENSG00000280367, ENSG00000280426, ENSG00000280440, ENSG00000280530, ENSG00000280717, ENSG00000280852, ENSG00000280893, ENSG00000281010, ENSG00000281311, ENSG00000281501, ENSG00000281676, ENSG00000282682, ENSG00000282870, ENSG00000282907, ENSG00000282995, ENSG00000282996, ENSG00000283208, ENSG00000283234, ENSG00000283263, ENSG00000283332, ENSG00000283563, ENSG00000283590,
ENSG00000283602, ENSG00000283663, ENTPD2, ENTPD3-AS1, ENTPD4, ENTPD5, ENTPD8, ENTR1, ENTREP3, ENY2, EP300-AS1, EP400P1, EPAS1, EPB41L1, EPB41L4B, EPB41L5, EPC1, EPC1-AS1, EPCAM, EPHA1, EPHA3, EPHA4, EPHB1, EPHB4, EPN1,
EPO, EPOR, EPRS1, EPS15L1, EPS8, EPS8L1, EPS8L2, ERBB2, ERC1, ERCC1, ERCC4, ERG, ERG28, ERGIC1, ERI1, ERI2, ERICH5, ERLIN1, ERLIN2, ERLNC1, ERMARD, ERO1A, ERP29, ERRFI1, ERV3-1,
ERVH48-1, ESPL1, ESR1, ESRP1, ESRP2, ESRRA, ESRRB, ESRRG, ESYT1, ESYT2, ETNK2, ETS2, ETV3, ETV5, EVL, EVPLL, EXD3, EXO1, EXOC3L4, EXOC6, EXOC6B, EXOC7, EXOSC4, EXOSC8, EXOSC9,
EXT1, EXT2, EXTL3, EXTL3-AS1, EZH2, F13A1, F2RL1, F5, FAABTP, FAAH, FABP5, FABP5P3, FADS1, FADS2, FADS3, FAF2, FAH, FAHD1, FALEC, FAM107B, FAM110A, FAM110C, FAM114A2, FAM117B, FAM120A,
FAM120AOS, FAM120C, FAM131A, FAM131B, FAM131B-AS2, FAM135A, FAM13A, FAM13B, FAM151B-DT, FAM161B, FAM169BP, FAM171A1, FAM174B, FAM178B, FAM185A, FAM193B, FAM20A, FAM20C, FAM219A, FAM219B, FAM222A, FAM222A-AS1, FAM227A, FAM227B, FAM228B,
FAM24B, FAM25A, FAM3B, FAM47E, FAM53B, FAM86B3P, FAM86DP, FAM86EP, FAM86GP, FAM86HP, FAM86KP, FAM91A1, FANCA, FANCD2, FANCE, FARP2, FASTKD4, FAT1, FAUP4, FAXDC2, FBH1, FBLN1, FBRS, FBXL12, FBXL17,
FBXL19, FBXL5, FBXL8, FBXO21, FBXO31, FBXO34, FBXO34-AS1, FBXO38, FBXO4, FBXO41, FBXO43, FBXO45, FBXO46, FBXO7, FBXO9, FBXW11, FBXW2, FBXW4, FCF1, FCMR, FDFT1, FDXR, FER1L4, FERMT1, FGD6,
FGF18, FGF9, FGFR1OP2, FGFR3, FGFR4, FHDC1, FHIP1A, FHIP1A-DT, FHIT, FHL2, FHOD1, FIBP, FIGN, FIGNL2-DT, FILIP1L, FIS1, FITM2, FIZ1, FJX1, FKBP15, FKBP2, FKBP4, FKBP7, FKBP9, FLCN,
FLG-AS1, FLII, FLJ33534, FLJ38576, FLNC-AS1, FLOT1, FLOT2, FLT3LG, FLT4, FLVCR2, FLYWCH2, FMC1-LUC7L2, FMN1, FMO1, FMO9P, FN3K, FNDC11, FNDC3B, FNDC4, FNIP2, FOCAD-AS1, FOS, FOXA1, FOXC1, FOXN2,
FOXN3, FOXN3-AS1, FOXO3, FOXP1, FPGS, FPR1, FRMD3-AS1, FRMD5, FRMD6, FRMD8, FRS3, FSAF1, FSD1, FSIP2, FST, FSTL1, FSTL3, FSTL4, FSTL5, FTCDNL1, FTH1, FTSJ3, FUS, FUT8, FUZ,
FXR1, FXYD3, FXYD5, FXYD6-AS1, FYB2, FZD5, FZD7, FZD8, G2E3, GAB2, GABBR2, GABPB1, GABPB2, GADD45GIP1, GAL, GALC, GALK1, GALM, GALNT11, GALNT12, GALNT14, GALNT15, GALNT3, GALNT4, GALNT6,
GALNT7-DT, GAPDH, GAPVD1, GAR1, GAR1-DT, GARNL3, GARS1, GAS1, GAS2, GAS5, GAS6, GAS6-DT, GATA2, GATAD1, GATAD2A, GATD1, GATD1-DT, GATM, GBA2, GBX2, GCC1, GCFC2, GCH1, GCLC, GCLM,
GCN1, GCOM1, GDAP1, GDF6, GDPD5, GDPGP1, GEMIN2, GEMIN6, GEMIN8, GET1, GET4, GFAP, GFI1B, GFM1, GGCT, GGH, GH2, GHRLOS, GID8, GIGYF1, GIHCG, GINS2, GJA8, GKAP1, GLA,
GLB1, GLB1L, GLDC, GLDN, GLIPR1L1, GLMP, GLO1, GLRB, GLRX2, GLRX5, GLS2, GLUD1, GLUD1P3, GLUD2, GLYR1, GMCL1, GMCL2, GMDS, GMEB2, GMFB, GML, GMNN, GMPPA, GMPR2, GNAI1,
GNAL, GNAQ, GNAS, GNAS-AS1, GNB1L, GNB5, GNG5, GNPAT, GNPTG, GNRHR2, GNS, GOLGA1, GOPC, GORASP1, GORASP2, GOSR2, GOT1, GOT1-DT, GPAA1, GPALPP1, GPAM, GPATCH2, GPD1, GPHA2, GPHN,
GPHRA, GPHRB, GPI, GPM6A, GPNMB, GPR137, GPR139, GPR146, GPR160, GPR176, GPR176-DT, GPR180, GPR199P, GPR37L1, GPR68, GPR85, GPRASP2, GPRC5C, GPRIN2, GPSM2, GPSM3, GRAMD1A, GRAMD1C, GRAMD2A, GRAMD2B,
GRAMD4, GRB14, GRB2, GREB1, GRHL1, GRHL2, GRHL2-DT, GRHPR, GRIA2, GRID2IP, GRIN1, GRIN2A, GRIP1, GRIP2, GRK2, GRK4, GRK6, GRPEL1, GRPEL2, GSAP, GSDMA, GSE1, GSK3A, GSK3B-DT, GSN,
GSTM2, GSTM4, GSTM5, GSTO2, GSTZ1, GTF2H1, GTF2H3, GTF2IRD1, GTF2IRD2B, GTF3C2, GTF3C2-AS2, GTF3C5, GTF3C6, GTPBP3, GTSE1-DT, GUCA2A, GUK1, GUSBP2, GUSBP5, GXYLT1, GZF1, H1-4, H2AC12, H2AC13, H2AC21,
H2AX, H2BC11, H2BC12, H2BC18, H2BC6, H2BC7, H2BP6, H3-3A, H3-3B, H3C4, H3P21, HACD1, HACD2, HACE1, HACL2, HADH, HAGH, HAGHL, HAGLR, HAPLN2, HAPSTR1, HAR1B, HAS2, HAS2-AS1, HAT1,
HAUS4, HBEGF, HBP1, HCCAT5, HCG9, HDAC10, HDAC11, HDAC4, HDAC7, HDAC9, HDDC2, HDDC3, HDGF, HDGFL3, HDHD3, HEATR5A, HEATR5A-DT, HECTD1, HECW1, HECW2, HEG1, HELLS, HELZ, HELZ2, HERC1
